Doxorubicin Hydrochloride
Homo sapiens, DSigDB

Evidence: approved drug, PubChem bioassay activity

Targets (99):
- ABCB1 (ATP binding cassette subfamily B member 1)
- APAF1 (apoptotic peptidase activating factor 1): IC50_Mean 21.2 uM
- APP (amyloid beta precursor protein)
- AR (androgen receptor): Ratio Potency (uM) 0.194664 uM; AR Potency (uM) 0.200531 uM; Potency 0.2429 uM; Ratio Potency (uM) 0.745793 uM
- ATAD5 (ATPase family AAA domain containing 5): ATAD5 Potency (uM) 0.262331 uM; Potency 0.3758 uM; ATAD5 Potency (uM) 0.398047 uM
- ATXN2 (ataxin 2): Potency 3.9811 uM
- AVPR1A (arginine vasopressin receptor 1A)
- BAZ2B (bromodomain adjacent to zinc finger domain 2B): Potency 35.4813 uM
- BCL2 (BCL2 apoptosis regulator)
- BCL2A1 (BCL2 related protein A1)
- BCL2L1 (BCL2 like 1)
- BCL2L10 (BCL2 like 10)
- BCL2L2 (BCL2 like 2)
- BLM (BLM RecQ like helicase): Potency 28.1838 uM; Potency 40.7712 uM
- CACNA1H (calcium voltage-gated channel subunit alpha1 H)
- CASP3 (caspase 3): IC50_Mean 34.6 uM
- CASP9 (caspase 9): IC50_Mean 34.6 uM
- CFTR (CF transmembrane conductance regulator)
- CRHBP (corticotropin releasing hormone binding protein)
- CRHR2 (corticotropin releasing hormone receptor 2)
- CYP19A1 (cytochrome P450 family 19 subfamily A member 1): Potency 1.7199 uM; Potency 6.6824 uM
- CYP3A4 (cytochrome P450 family 3 subfamily A member 4): Potency 12.5893 uM
- DRD1 (dopamine receptor D1)
- EIF4G1 (eukaryotic translation initiation factor 4 gamma 1)
- ESR1 (estrogen receptor 1): Ratio Potency (uM) 0.388871 uM; Ratio Potency (uM) 0.673341 uM; Ratio Potency (uM) 2.3584 uM; Potency 2.6832 uM
- FANCD2 (FA complementation group D2)
- GAPDH (glyceraldehyde-3-phosphate dehydrogenase)
- GNAI1 (G protein subunit alpha i1)
- GSTO1 (glutathione S-transferase omega 1)
- HCRTR1 (hypocretin receptor 1)
- HSP90AA1 (heat shock protein 90 alpha family class A member 1): IC50 0.266 uM
- IDH1 (isocitrate dehydrogenase (NADP(+)) 1): Potency 9.2 uM
- IL1B (interleukin 1 beta)
- INS (insulin)
- ITGA4 (integrin subunit alpha 4)
- JAK2 (Janus kinase 2)
- KEAP1 (kelch like ECH associated protein 1): AC50_uM 43.41 uM
- LYPLA1 (lysophospholipase 1)
- MAP3K3 (mitogen-activated protein kinase kinase kinase 3)
- MAP4K2 (mitogen-activated protein kinase kinase kinase kinase 2)
- MAPK1 (mitogen-activated protein kinase 1): Potency 28.1838 uM
- MAPT (microtubule associated protein tau): Potency 3.1623 uM; Potency 25.1189 uM
- MBD2 (methyl-CpG binding domain protein 2)
- MCL1 (MCL1 apoptosis regulator, BCL2 family member)
- MDM2 (MDM2 proto-oncogene)
- MDM4 (MDM4 regulator of p53)
- MITF (melanocyte inducing transcription factor)
- NCOA1 (nuclear receptor coactivator 1)
- NCOA3 (nuclear receptor coactivator 3)
- NFE2L2 (NFE2 like bZIP transcription factor 2): Potency 0.266 uM; Ratio Potency (uM) 0.551527 uM; AC50_uM 43.41 uM
- NFKB1 (nuclear factor kappa B subunit 1)
- NLRP3 (NLR family pyrin domain containing 3)
- NOD1 (nucleotide binding oligomerization domain containing 1)
- NR1H4 (nuclear receptor subfamily 1 group H member 4): Ratio Potency (uM) 0.615581 uM; Potency 1.3332 uM; Ratio Potency (uM) 1.77787 uM; Potency 2.2387 uM
- NR3C1 (nuclear receptor subfamily 3 group C member 1): Potency 0.1735 uM; Ratio Potency (uM) 0.226961 uM; Ratio Potency (uM) 0.648625 uM
- NR5A1 (nuclear receptor subfamily 5 group A member 1)
- NR5A2 (nuclear receptor subfamily 5 group A member 2)
- OXTR (oxytocin receptor)
- PADI4 (peptidyl arginine deiminase 4)
- PAFAH1B2 (platelet activating factor acetylhydrolase 1b catalytic subunit 2)
- PAFAH2 (platelet activating factor acetylhydrolase 2)
- PAX8 (paired box 8): AC50_uM 5.46 uM
- PLA2G7 (phospholipase A2 group VII)
- POLB (DNA polymerase beta): Potency 8.9125 uM
- POLH (DNA polymerase eta): Potency 44.6684 uM
- PPARD (peroxisome proliferator activated receptor delta): Potency 1.4125 uM; Potency 1.5463 uM; Potency 2.9847 uM
- PPARG (peroxisome proliferator activated receptor gamma): Potency 2.3708 uM
- PPME1 (protein phosphatase methylesterase 1)
- PRKD1 (protein kinase D1)
- PRMT1 (protein arginine methyltransferase 1)
- PTBP1 (polypyrimidine tract binding protein 1)
- RAD51 (RAD51 recombinase)
- RELA (RELA proto-oncogene, NF-kB subunit)
- RGS12 (regulator of G protein signaling 12)
- RORA (RAR related orphan receptor A)
- RXRA (retinoid X receptor alpha): Potency 1.9953 uM
- S100A4 (S100 calcium binding protein A4): AC50_uM 0.323 uM
- SELE (selectin E)
- SIAE (sialic acid acetylesterase)
- SMAD3 (SMAD family member 3): Potency 0.1636 uM; Potency 1.2995 uM; Potency 3.5481 uM
- SNCA (synuclein alpha): Potency 4.4668 uM
- STAT1 (signal transducer and activator of transcription 1)
- STAT3 (signal transducer and activator of transcription 3)
- STAT6 (signal transducer and activator of transcription 6): Potency 3.9811 uM
- TDP1 (tyrosyl-DNA phosphodiesterase 1): Potency 0.0206 uM; Potency 0.0841 uM; Potency 0.1059 uM; Potency 0.206 uM
- THRB (thyroid hormone receptor beta): Potency 4.4668 uM; Potency 5.6234 uM; Potency 15.8489 uM; Potency 22.3872 uM
- TLR3 (toll like receptor 3)
- TNFRSF10B (TNF receptor superfamily member 10b)
- TNFSF10 (TNF superfamily member 10)
- TNNC1 (troponin C1, slow skeletal and cardiac type)
- TNNI3 (troponin I3, cardiac type)
- TNNT2 (troponin T2, cardiac type)
- TP53 (tumor protein p53): Potency 0.2429 uM; Ratio Potency (uM) 0.283258 uM; Potency 0.5956 uM; Ratio Potency (uM) 0.687756 uM
- TRA (T cell receptor alpha locus)
- UHRF1 (ubiquitin like with PHD and ring finger domains 1)
- USP1 (ubiquitin specific peptidase 1): Potency 31.6228 uM
- VDR (vitamin D receptor)
- WRN (WRN RecQ like helicase): Potency 56.2341 uM
- YWHAG (tyrosine 3-monooxygenase/tryptophan 5-monooxygenase activation protein gamma): IC50 0.78125 uM
